Phenotype: Exercise-induced myoglobinuria
Species: Homo sapiens
Database: Human Phenotype Ontology gene annotations
Description: Presence of myoglobin in the urine following exercise.
Identifier: HP:0008305
Parent terms: is a Myoglobinuria

Genes with this phenotype in their diseases (13):
- OBSCN (obscurin, cytoskeletal calmodulin and titin-interacting RhoGEF): Genetic recurrent myoglobinuria (ORPHA:99845, frequent)
- LDHA (lactate dehydrogenase A): Glycogen storage disease due to lactate dehydrogenase M-subunit deficiency (ORPHA:284426, frequent)
- LPIN1 (lipin 1): Genetic recurrent myoglobinuria (ORPHA:99845, frequent)
- PGK1 (phosphoglycerate kinase 1): glycogen storage disease due to phosphoglycerate kinase 1 deficiency (OMIM:300653)
- FKRP (fukutin related protein): autosomal recessive limb-girdle muscular dystrophy type 2I (OMIM:607155, 25%)
- PYGM (glycogen phosphorylase, muscle associated): Glycogen storage disease due to muscle glycogen phosphorylase deficiency (ORPHA:368, frequent)
- PFKM (phosphofructokinase, muscle): glycogen storage disease VII (OMIM:232800, 1/1)
- MT-CO3 (mitochondrially encoded cytochrome c oxidase III): Genetic recurrent myoglobinuria (ORPHA:99845, frequent)
- CRPPA (CDP-L-ribitol pyrophosphorylase A): ISPD-related limb-girdle muscular dystrophy R20 (ORPHA:352479, occasional)
- MT-CO1 (mitochondrially encoded cytochrome c oxidase I): Genetic recurrent myoglobinuria (ORPHA:99845, frequent)
- ACADVL (acyl-CoA dehydrogenase very long chain): very long chain acyl-CoA dehydrogenase deficiency (OMIM:201475)
- PHKA1 (phosphorylase kinase regulatory subunit alpha 1): glycogen storage disease IXd (OMIM:300559)
- ENO3 (enolase 3): Glycogen storage disease due to muscle beta-enolase deficiency (ORPHA:99849, occasional)
